# increased circulating interleukin-10 level

Organism: Mus musculus (genes given as human orthologs)
Source: Harmonizome dataset MPO Gene-Phenotype Associations
Set type: phenotype
Association: gene-phenotype associations from phenotyping studies of knockout mice
Measurement: association by various assays depending on phenotype

increase in the amount in the blood of a cytokine produced by a variety of cell types, including T-cells, monocytes, dendritic cells and epithelial cells that exerts a variety of effects on immunoregulation and inflammation (Mammalian Phenotype Ontology, MP_0008593)

Genes (16):
- PTPN6 (protein tyrosine phosphatase non-receptor type 6)
- PCSK1 (proprotein convertase subtilisin/kexin type 1)
- PRF1 (perforin 1)
- NFIL3 (nuclear factor, interleukin 3 regulated)
- ITGAL (integrin subunit alpha L)
- FOS (Fos proto-oncogene, AP-1 transcription factor subunit)
- OLR1 (oxidized low density lipoprotein receptor 1)
- APEX1 (apurinic/apyrimidinic endodeoxyribonuclease 1)
- FOXP3 (forkhead box P3)
- TBK1 (TANK binding kinase 1)
- OSMR (oncostatin M receptor)
- IL6 (interleukin 6)
- CCL13 (C-C motif chemokine ligand 13)
- SIRT3 (sirtuin 3)
- DUSP1 (dual specificity phosphatase 1)
- TIPE2 (TNF alpha induced protein 8 like 2)

Link: http://www.informatics.jax.org/searches/Phat.cgi?id=MP:0008593
